Organism: Homo sapiens
Source: Harmonizome dataset HMDB Metabolites of Enzymes
Set type: metabolite
Association: protein-metabolite associations by manual literature curation
Measurement: association by literature curation

Genes (39):
PIGC PLEKHA8P1 CD1C PIGF CD1B GBA2 CD1A PIGP PIGA PIGV B3GNT5 PIGY GBGT1 PIGW GM2A PIGQ CD1D B3GALT5 CD1E PIGM LBP PIGZ PIGN NPC2 PIGS
GLTPD2 PIGL GLTP PIGX PIGB PIGG PIGT PIGO PLEKHA8 PIGU GPAA1 PIGK CPTP PIGH

Gene set: Ganglioside GD1b (d18:0/26:0)
Link: http://www.hmdb.ca/metabolites/HMDB11820
